Organism: Mus musculus
Source: CellMarker 2.0
Tissue: Mesoderm
Condition: normal

Marker genes (6):
- Myh6 (myosin, heavy polypeptide 6, cardiac muscle, alpha): experiment (PMID 32561646)
- Myh7 (myosin, heavy polypeptide 7, cardiac muscle, beta): experiment (PMID 32561646)
- Myl3 (myosin, light polypeptide 3): experiment (PMID 32561646)
- Nkx2-5 (NK2 homeobox 5): experiment (PMID 32561646)
- Tnnt2 (troponin T2, cardiac): experiment (PMID 32561646)
- Ttn (titin): experiment (PMID 32561646)

Cell type: Cardiomyocyte, Mesoderm
Cell Ontology: CL:0002495
Papers: Hedgehog–FGF signaling axis patterns anterior mesoderm during gastrulation. Proceedings of the National Academy of Sciences of the United States of America 2020 (PMID 32561646)
